Phenotype: Abnormal forearm bone morphology
Species: Homo sapiens
Database: Human Phenotype Ontology gene annotations
Identifier: HP:0040072
Synonyms: Abnormality of forearm bone
Parent terms: is a Abnormal forearm morphology; is a Abnormal upper limb bone morphology
Child terms with annotated genes: Abnormal morphology of the radius (223); Bowed forearm bones (38); Cortical thickening of the forearm bones (1); Deformed forearm bones (3); Fractured forearm bone (2); Sclerotic forearm bones (1); Slender forearm bones (1); Broad forearm bones (1); Aplasia/hypoplasia involving forearm bones (102); Abnormal morphology of ulna (163)

Genes with this phenotype in their diseases (1):
- SLC26A2 (solute carrier family 26 member 2): Multiple epiphyseal dysplasia type 4 (ORPHA:93307, occasional)

Further genes annotated to more specific terms (243):
HOXA11, IHH, SHH, LEF1, SOX9, KIF22, WNT7A, SF3B4, GDF5, SLC39A13, MAP2K2, FLNA, RASA2, COL5A1, CHRNG, GSC, FZD2, FKBP10, TMEM270, SRCAP, B3GAT3, SHOX, BRAF, TGFB1, ALDH3A2,
PTDSS1, MASP1, BUD23, EXTL3, GTF2IRD2, ERCC4, TRIO, FANCA, PIGT, BGN, LZTR1, PTPN11, NOTCH2, ALG12, ARID1B, FGFRL1, FANCM, SMAD6, GLI3, NIPBL, BICRA, NSD2, FKBP6, CD96, POR,
CTBP1, MAGEL2, PLXND1, COL11A1, FGFR3, MMP13, MECOM, TBL2, COL2A1, DNAJC30, TBC1D32, TRPV4, TBX15, EXT1, BRIP1, OBSL1, MAFB, GNPNAT1, CILK1, ELN, PALB2, B3GALT6, RFWD3, CHN1, LETM1,
EIF4A3, UBE2T, IFT81, VPS37D, CLIP2, RIPK4, EXOC6B, CDC45, FGFR1, RRAS2, COLEC10, COL1A1, SOS1, BRCA2, STX1A, GPC6, TPM2, P3H1, NPR2, COMP, SKI, ZIC3, FANCB, RPS19, FANCC,
SETBP1, WNT5A, PCNT, LBR, COL9A1, LMBR1, CREBBP, VPS35L, COL5A2, AFF4, CANT1, FANCG, EIF4H, SOS2, SMC3, ATR, MAU2, FGFR2, METTL27, COL27A1, TMEM67, GTF2I, GTF2IRD1, CPLX1, MMP9,
DHCR7, COL9A2, AFF3, IFIH1, LIMK1, EXT2, RPL26, ROR2, APC, DHODH, RRAS, SAMD9, MAD2L2, PPFIA3, RFC2, HDAC8, B2M, PIEZO2, NCF1, MLXIPL, IFITM5, MACROH2A1, FANCI, MRAS, TNNI2,
SALL4, RAB3GAP2, EP300, MAF, TNFRSF11A, RAD21, ESCO2, COL9A3, CHST3, B4GALT7, PITX1, IFT43, SLC13A1, RAD51C, DYNC2H1, ERCC1, NRAS, KAT6B, FLVCR1, LRP4, SCARF2, CHD7, CCN2, BCOR, MAP3K7,
NOG, FANCF, CSGALNACT1, TBX22, NALCN, SLX4, RAD51, WHCR, BMPR1B, RNU4ATAC, SPRED2, BHLHA9, RBM10, TAPT1, FLNB, RIT1, DONSON, RAF1, MYH3, BAZ1B, PRKG2, DVL1, COLEC11, RECQL4, SNRPN,
FANCE, CLCN3, CUL7, LAMA5, SMC1A, CCNQ, TRIP11, FGF10, ASXL1, BRD4, TBX5, JAG1, BMP1, COL10A1, REV3L, FGF9, TBX3, XRCC2, ERI1, TWIST1, TNNT3, CHSY1, XYLT1, HOXD13, LMX1B,
BRCA1, PSMD12, KRAS, CCDC8, NDN, FANCD2, RBM8A, FANCL, CYP26B1, FGF23, PRKAR1A, L1CAM, MAP2K1, ANAPC1, AGA, CBL, PDE4D, FAAP100
